Organism: Homo sapiens
Source: ChEA3 tissue library, hematopoietic
Content: genes co-expressed with the factor in samples of this tissue

Co-expressed genes (300):
RP11-444J21.2, MTND4P9, USB1, SOCS5P5, ANP32D, OR7E15P, OR7E66P, CLUHP11, ZNF501, WNT16, PTGDR2, RP11-6J24.3, RPS20P4, RP11-708L7.9, MTND4P3, NGDN, MAP6D1, HNRNPA1P17, RP11-561N12.5, RP11-463C8.4, PCDHGB9P, SETP6, RBBP7, UBE2HP1, NBPF1,
RP11-142L1.3, FIS1, SETP2, RPS2P2, AK2P2, SETP8, UNC93B6, CDKN2AIP, MTND4P8, RP11-793K1.1, RP11-307N16.6, LA16C-306E5.1, RP1-106C24.1, RP11-291H24.1, RPS20P24, TIMM17BP1, GNG3, RP11-690D19.1, TSPAN13, RPL17P37, EEF1DP3, CTD-2301A4.1, RPL37P1, OR7E26P, HPS6,
RPL14, RPSAP21, OVOL3, TGDS, RP11-101P17.15, JPT2, KLRC4-KLRK1, UBE2V2P3, RP11-56B16.2, RPS3P2, ACAD9, ZNF649, ATP5F1A, RP1-232L22__B.1, TMA16, CDH1, RP11-44F14.4, UBTD2, L34079.2, SRSF1, FAM86C2P, MTND4P10, RP11-1029M24.4, ALOX15B, HDGFP1,
HMGB1P36, HIBADH, RP11-165N19.2, SLC9D1, RP11-51L5.2, ITGA4, RP11-288G3.3, PDIA6, RPL7AP3, IPO8P1, TIGD7, RP11-156G14.6, CHPT1, AC138649.1, CCDC28B, IL13, PDK3, RP11-109L13.1, RP11-100G15.12, SSRP1, CALM1P1, TMEM183AP1, TCEAL3, AC090954.5, ESRRAP2,
PHB1P13, CSF1, CTC-550B14.1, RP5-1106E3.1, RUMY3, CDK2, NUCLEOLIN, LRRC47, RP11-481K16.2, RAN, SERBP1, RP11-106M7.4, GHC-210E9.2, CD200R1, RP11-366M4.17, CHST10, RP11-738O11.13, PSPC1P2, KCNV2, RP11-686D22.3, AC018712.2, DDB1, RP11-318G8.1, TMEM168, OFD1P4Y,
CCDC97, ADORA3, RP11-15B24.3, RP11-40F6.1, HNRNPA2B1, RP11-457D20.2, FBL, RPL12P10, CXCR5, BABAM1, CANX, RPS4XP23, NCOR1, TSEN15P2, ARF1P1, CBX8, CMB9-14B22.1, RP11-529H22.1, RPL12P42, HNRNPAB, HS1BP3, STARD7, KRT10, FKBP4, RP11-173M1.5,
TFDP1, RP11-367E12.4, SUB1P1, RP1-127B20.4, RP11-63K6.1, HSPA8, RP11-708L7.7, NAA50, BTK, RP11-491H9.4, RP11-452N17.1, TMEM72, AC073072.7, RPN1, MAP4K4, CHTF8, TCHP, CRYBB1, NDUFA13, G3BP1, NR0B2, EPDR1, RP11-378J18.6, HSPD1P2, SLC7A1,
WDR3, RP11-211A18.2, HNRNPM, KTN1, SMAD6, KRT18P62, HMMR, RP11-680G24.4, HMGB1P12, HNRNPDP1, OR5K3, YWHAG, RPL12P32, ADAM1A, LARP1B, ODC1, ARL4AP2, FDPS, COL6A5, HDC, F13A1, CAPRIN1, PSME3, HDLBP, CCT2,
PRM3, HNRNPUL2-BSCL2, CYCSP19, SPEM1, HNRNPK, RP11-445N18.3, SEPTIN7, BTF3P6, SMYD5, THG1L, LEUTX, IBTK, GTF2I, SMC1A, ZNF664, RPL21P132, YBX1, RP11-343H5.4, RP11-198M15.1, RP3-375P9.2, NOP9, GEMIN8P2, NUCKS1, OR10J3, INTS14,
OR10AF1P, RACGAP1, CTD-2593A12.3, PTPN11, NPM1, INPP5A, DCAF8L1, ANLN, UBTF, TUBB, MTOR, EIF3A, CTD-2550O8.7, RPL21P103, EEF1A1P34, AKR1E2, METAP2, HENMT1, DPH2, TRGV4, CCNE1, TUBA1B, H4C5, BLCAP, TRMT1L,
CYCSP20, TPT1P6, TAF15, PKLR, TRAPPC6B, FAM174A, PELO, PRPF40B, LSM6, CBX1P1, MYC, PA2G4, EPS15, ST13P10, CUL7, HAUS3, EEF1A1P42, ARSI, ZNF137P, CCNJ, ANP32A, EIF3C, FEN1, LDAH, VMAC,
CTC-457E21.5, ADNP2, RPS24P13, CLCN4, BLOC1S5-TXNDC5, VN1R42P, TTC41P, MSTO1, LRRC20, DHX9, RP4-714D9.4, AC004893.10, RP11-477L16.2, ALDH18A1, U2SURP, SLC29A2, GTF3C5, CCDC86, RTF1, CRNKL1, PGPEP1L, PSMB7P1, TFRC, LRRC59, MLC1

Transcription factor: ZNF132 (zinc finger protein 132)
